Organism: Homo sapiens
Source: DSigDB
Evidence: PubChem bioassay activity

Targets (2):
- NR0B1 (nuclear receptor subfamily 0 group B member 1)
- RGS4 (regulator of G protein signaling 4): Potency 8.4368 uM

Compound: 5-Hydroxyflavone
